Organism: Homo sapiens
Source: Harmonizome dataset HMDB Metabolites of Enzymes
Set type: metabolite
Association: protein-metabolite associations by manual literature curation
Measurement: association by literature curation

Genes (34):
APOA1, APOA4, APOA5, APOB, APOC3, APOE, CD36, CEL, CES1, CETP, CPT1A, CPT1B, CPT2, DGAT1, DGAT2, LIPA, LIPC, LIPE, LIPF, LIPG, LPL, MGLL, MOGAT1, MOGAT2, MOGAT3,
MTTP, P4HB, PLB1, PNLIP, PNLIPRP1, PNLIPRP2, PNPLA3, PNPLA4, SLC27A1

Gene set: TG(22:4(7Z,10Z,13Z,16Z)/20:2n6/20:5(5Z,8Z,11Z,14Z,17Z))
Link: http://www.hmdb.ca/metabolites/HMDB54798
